# Small Seminiferous Tubules MP:0001153

Organism: Mus musculus
Source: Enrichr library MGI Mammalian Phenotype Level 4 2024
Set type: genes associated with a phenotype
Resource: http://www.informatics.jax.org/

Genes (92):
Spata22, Ggnbp2, Mov10l1, Cnot7, Ptp4a2, Scaper, Crem, Wwox, Fanca, Tdrd12, Bcl2l2, Bub1, Ide, Pias2, Zfp541, Tasp1, Kpna6, Pum1, Rnf17, Adra1b, Kash5, Prokr2, Spata2, Lhcgr, Akt1,
Ubb, Syce1, B4galt1, Bmp8b, Rnf138, Fancb, Brd7, Cga, Ovol1, Ehd4, Rad23b, Sycp3, Spink2, Gtf2a1, Ar, Oca2, Patz1, Tbpl1, Fshb, Ddx4, Mybl1, Lmna, Ppp1cc, Gnrhr, Sycp1,
Sirt1, Rec114, Ranbp9, Adrm1, Cdk2, Fshr, H2ax, Hoxa10, Ythdc2, Nkd1, Bmi1, Dazap1, Katnal1, Hspa4, Galnt3, Ror2, Nhlh2, Snai2, Kiss1r, Papolb, Spo11, Ggt1, Egr4, M1ap, Fyn,
Rbp1, Pick1, Mcm8, Nxf2, Hmga1, Mdc1, Tdrd5, Egr1, Map7, Cep250, Hsd17b3, Six5, Cep63, Limk2, Sycp2, Hsf2, Cdk4
